Organism: Homo sapiens
Source: miEAA, GO Annotations indirect mature

microRNAs (128):
hsa-miR-106a-5p, hsa-miR-106b-5p, hsa-miR-10b-5p, hsa-miR-1207-5p, hsa-miR-1225-3p, hsa-miR-1228-3p, hsa-miR-1233-5p, hsa-miR-1247-3p, hsa-miR-1249-5p, hsa-miR-125a-5p, hsa-miR-125b-1-3p, hsa-miR-125b-5p, hsa-miR-1264, hsa-miR-1285-3p, hsa-miR-1296-3p, hsa-miR-149-3p, hsa-miR-150-3p, hsa-miR-150-5p, hsa-miR-151a-5p, hsa-miR-155-3p, hsa-miR-15a-5p, hsa-miR-16-5p, hsa-miR-17-5p, hsa-miR-185-5p, hsa-miR-18a-5p,
hsa-miR-1909-3p, hsa-miR-194-3p, hsa-miR-1972, hsa-miR-19a-3p, hsa-miR-19b-3p, hsa-miR-200a-3p, hsa-miR-20a-5p, hsa-miR-2110, hsa-miR-214-3p, hsa-miR-214-5p, hsa-miR-221-3p, hsa-miR-222-3p, hsa-miR-223-3p, hsa-miR-24-3p, hsa-miR-25-3p, hsa-miR-26a-1-3p, hsa-miR-27a-3p, hsa-miR-28-3p, hsa-miR-28-5p, hsa-miR-300, hsa-miR-3065-5p, hsa-miR-30a-5p, hsa-miR-30b-5p, hsa-miR-30c-5p, hsa-miR-30d-5p,
hsa-miR-30e-5p, hsa-miR-3165, hsa-miR-324-5p, hsa-miR-330-3p, hsa-miR-34a-5p, hsa-miR-3529-3p, hsa-miR-375-3p, hsa-miR-377-3p, hsa-miR-4271, hsa-miR-4276, hsa-miR-4286, hsa-miR-4306, hsa-miR-4434, hsa-miR-4510, hsa-miR-4516, hsa-miR-4531, hsa-miR-454-3p, hsa-miR-4644, hsa-miR-4650-5p, hsa-miR-4651, hsa-miR-4682, hsa-miR-4697-3p, hsa-miR-4725-3p, hsa-miR-4728-5p, hsa-miR-4736,
hsa-miR-4763-3p, hsa-miR-4795-5p, hsa-miR-485-5p, hsa-miR-491-5p, hsa-miR-5003-5p, hsa-miR-504-5p, hsa-miR-505-5p, hsa-miR-513b-3p, hsa-miR-518c-3p, hsa-miR-5193, hsa-miR-5196-3p, hsa-miR-5197-5p, hsa-miR-5587-3p, hsa-miR-5693, hsa-miR-5702, hsa-miR-5703, hsa-miR-605-5p, hsa-miR-608, hsa-miR-612, hsa-miR-6127, hsa-miR-6129, hsa-miR-6130, hsa-miR-6133, hsa-miR-622, hsa-miR-638,
hsa-miR-660-3p, hsa-miR-663a, hsa-miR-6722-3p, hsa-miR-6731-5p, hsa-miR-6749-3p, hsa-miR-6751-5p, hsa-miR-6752-5p, hsa-miR-6756-5p, hsa-miR-6760-5p, hsa-miR-6766-5p, hsa-miR-6778-5p, hsa-miR-6780b-5p, hsa-miR-6785-5p, hsa-miR-6797-5p, hsa-miR-6803-5p, hsa-miR-6825-5p, hsa-miR-6835-5p, hsa-miR-6842-5p, hsa-miR-6880-5p, hsa-miR-6882-5p, hsa-miR-6883-5p, hsa-miR-7110-5p, hsa-miR-7150, hsa-miR-8071, hsa-miR-8085,
hsa-miR-92a-1-5p, hsa-miR-92a-2-5p, hsa-miR-937-5p

microRNA set: negative regulation of pentose-phosphate shunt (GO:1905856)
